Organism: Candida dubliniensis CD36
Source: Gene Ontology annotations
Aspect: biological process
Evidence codes: IEA electronic annotation

Genes annotated directly (3):
- BAT21 (branched-chain-amino-acid transaminase): acts upstream of or within, IEA
- ILV3 (dihydroxy-acid dehydratase): acts upstream of or within, IEA
- LEU42 (Leu42p): acts upstream of or within, IEA

GO term: L-leucine biosynthetic process
The chemical reactions and pathways resulting in the formation of L-leucine, 2-amino-4-methylpentanoic acid.
Identifier: GO:0009098
Synonyms: L-leucine anabolism; L-leucine biosynthesis; L-leucine formation; L-leucine synthesis
Parent terms: is a L-leucine metabolic process; is a pyruvate family amino acid biosynthetic process; is a branched-chain amino acid biosynthetic process
